# tRNA (cytidine(4)/adenine(4)-2'-O-ribose)-methyltransferase activity

Organism: Mus musculus
Source: Gene Ontology annotations
Aspect: molecular function
Evidence codes: IEA electronic annotation

Catalysis of the reaction: cytidine(4) in tRNA + S-adenosyl-L-methionine = 2'-O-methylcytidine(4) in tRNA + S-adenosyl-L-homocysteine + H+. Acts on  cytidine(4) on tRNAPro and tRNAGly(GCC), and on adenosine(4) in tRNAHis.

Genes annotated directly (1):
- Trmt13 (tRNA methyltransferase 13): enables, IEA

Identifier: GO:0140386
Parent terms: is a tRNA (adenine) methyltransferase activity; is a tRNA (cytidine) methyltransferase activity
